ttk
Homo sapiens, Harmonizome dataset GeneRIF Biological Term Annotations

TTK protein kinase. This gene encodes a dual specificity protein kinase with the ability to phosphorylate tyrosine, serine and threonine. Associated with cell proliferation, this protein is essential for chromosome alignment at the centromere during mitosis and is required for centrosome duplication. It has been found to be a critical mitotic checkpoint protein for accurate segregation of chromosomes during mitosis. Tumorigenesis may occur when this protein fails to degrade and produces excess centrosomes resulting in aberrant mitotic spindles. Alternative splicing results in multiple transcript variants. [provided by RefSeq, Nov 2009] (NCBI Entrez Gene Database, 7272)

Set type: biological term
Association: gene-biological term associations from literature-supported statements describing functions of genes
Measurement: association by literature curation

Genes (5):
HLA-A, IGF2BP3, LY6K, TTK, CHEK2
